Organism: Homo sapiens
Source: miEAA, miRTarBase mature

microRNAs (11):
hsa-miR-3941 hsa-miR-4643 hsa-miR-30b-5p hsa-miR-5689 hsa-miR-329-3p hsa-miR-362-3p hsa-miR-466 hsa-miR-148b-3p hsa-miR-4672 hsa-miR-8485 hsa-miR-603

microRNA set: ZDHHC17
